Kinase: ChaK2/TRPM6
Species: Homo sapiens
Database: PTMsigDB
Category: kinase substrate sites curated by PhosphoSitePlus

Substrates and sites (4):
- TRPM6 (transient receptor potential cation channel subfamily M member 6): T1851
- P62805: S1
- P0C0S8: S1
- P68431: T3; T6
